Gene list: PMC6280139-noy024 Suppl Supplementary information.docx-2-MAPK1 MAPK1
Species: Homo sapiens
Database: Enrichr library Rummagene kinases
Study: PMC6280139
Set type: gene sets mined from supplementary tables of open-access papers
Resource: https://rummagene.com/

Genes (32):
BORCS8-MEF2B, MAPK3, MAX, MCL1, MDM2, MDM4, MED12, MED13, MEF2B, MEN1, MET, MIER3, MITF, MLH1, MLLT3, MPL, MSH2, MSH3, MSH6, MST1R, MTOR, MUC16, MUTYH, MYCN, MYD88,
MYO18A, MYO1B, NBN, NCOA2, NCOR1, NEK2, NELL2
